# Ige Responsiveness, Atopic

Organism: Homo sapiens
Source: Harmonizome dataset CTD Gene-Disease Associations
Set type: disease
Association: gene-disease associations by manual literature curation
Measurement: association by literature curation

Genes (9):
- PLA2G7 (phospholipase A2 group VII)
- MS4A2 (membrane spanning 4-domains A2)
- HAVCR1 (hepatitis A virus cellular receptor 1)
- IL21R (interleukin 21 receptor)
- IL4R (interleukin 4 receptor)
- SPINK5 (serine peptidase inhibitor Kazal type 5)
- PHF11 (PHD finger protein 11)
- SELP (selectin P)
- FAAH (fatty acid amide hydrolase)

Link: http://ctdbase.org/detail.go?type=disease&acc=MESH:C564133
